# Antimycin A

Organism: Homo sapiens
Source: DSigDB
Evidence: ChEMBL activity

Targets (1):
- HSD17B10 (hydroxysteroid 17-beta dehydrogenase 10): Potency 31622.8 nM
